Organism: Danio rerio
Source: Alliance of Genome Resources disease annotations
Evidence codes: IEA electronic annotation; TAS traceable author statement

Associated genes (8):
- cacna1aa (calcium voltage-gated channel subunit alpha1 Aa): implicated, TAS PMID:31875924
- grin2ba (glutamate ionotropic receptor NMDA type subunit 2B a): implicated via orthology, IEA based on Grin2b (Rno)
- ywhaqa (tyrosine 3-monooxygenase/tryptophan 5-monooxygenase activation protein, theta polypeptide a): marker via orthology, IEA based on Ywhaz (Rno)
- ywhabl (tyrosine 3-monooxygenase/tryptophan 5-monooxygenase activation protein, beta polypeptide like): marker via orthology, IEA based on Ywhaz (Rno)
- grin2bb (glutamate ionotropic receptor NMDA type subunit 2B b): implicated via orthology, IEA based on Grin2b (Rno)
- ywhaqb (tyrosine 3-monooxygenase/tryptophan 5-monooxygenase activation protein, theta polypeptide b): marker via orthology, IEA based on Ywhaz (Rno)
- npy (neuropeptide Y): implicated via orthology, IEA based on NPY (Hsa), Npy (Rno)
- npy1r (neuropeptide Y receptor Y1): implicated via orthology, IEA based on Npy1r (Rno)

Further genes annotated to more specific terms (37):
brd2a, brd2b, cacna1ab, cacna1ha, cacna1hb, cacng2a, cacng3a, cacng3b, clcn2a, clcn2b, clcn2c, cntn2, efhc1, gabra1, gabrb3, gabrg2, glud1a, glud1b, grik1a, grik1b, htr7a, kcna1a, kcna1b, lgi1a, lgi1b,
marchf6, mmp9, prkd1, rapgef2a, rapgef2b, samd12, slc2a1a, slc2a1b, stard7, tbc1d24, tnrc6a, yeats2

Disease: absence epilepsy
An electroclinical syndrome characterized by the occurrence of generalized onset seizures that cause lapses in awareness, begin and end abruptly, typically last only a few seconds and are associated with abnormal spike-wave discharges as seen by electroencephalogram.
Identifier: DOID:0070309
Synonyms: absence epilepsies; absence seizure; Absence Seizure Disorder; Absence Seizure Disorders; absence seizures; GENERALIZED NON-MOTOR (ABSENCE) SEIZURE
Parent terms: is a electroclinical syndrome
Child terms with annotated genes: childhood electroclinical syndrome (21); adolescence-adult electroclinical syndrome (20)
